lactosylceramide 4-alpha-galactosyltransferase activity
Xenopus tropicalis, Gene Ontology annotations

Catalysis of the reaction: beta-D-galactosyl-(1,4)-D-glucosylceramide + UDP-galactose = alpha-D-galactosyl-(1,4)-beta-D-galactosyl-(1,4)-D-glucosylceramide + UDP.

Identifier: GO:0050512
Synonyms: lactosylceramide 4-a-galactosyltransferase activity
Parent terms: is a UDP-galactosyltransferase activity
Aspect: molecular function
Evidence codes: IEA electronic annotation

Genes annotated directly (1):
- a4galt (alpha 1,4-galactosyltransferase (P blood group)): enables, IEA
